Organism: Homo sapiens
Source: Harmonizome dataset WikiPathways Pathways 2024
Set type: pathway
Association: protein-pathway associations from curated pathways
Measurement: association by literature curation

Genes (50):
- CLUH (CLUH binding protein of NUMT mRNA)
- EEF1A1 (eukaryotic translation elongation factor 1 alpha 1)
- EEF1A2 (eukaryotic translation elongation factor 1 alpha 2)
- EEF1B2 (eukaryotic translation elongation factor 1 beta 2)
- EEF1D (eukaryotic translation elongation factor 1 delta)
- EEF1G (eukaryotic translation elongation factor 1 gamma)
- EEF2 (eukaryotic translation elongation factor 2)
- EEF2K (eukaryotic elongation factor 2 kinase)
- EIF1 (eukaryotic translation initiation factor 1)
- EIF1AX (eukaryotic translation initiation factor 1A X-linked)
- EIF1AY (eukaryotic translation initiation factor 1A Y-linked)
- EIF2AK1 (eukaryotic translation initiation factor 2 alpha kinase 1)
- EIF2AK2 (eukaryotic translation initiation factor 2 alpha kinase 2)
- EIF2AK3 (eukaryotic translation initiation factor 2 alpha kinase 3)
- EIF2B1 (eukaryotic translation initiation factor 2B subunit alpha)
- EIF2B2 (eukaryotic translation initiation factor 2B subunit beta)
- EIF2B3 (eukaryotic translation initiation factor 2B subunit gamma)
- EIF2B4 (eukaryotic translation initiation factor 2B subunit delta)
- EIF2B5 (eukaryotic translation initiation factor 2B subunit epsilon)
- EIF2S1 (eukaryotic translation initiation factor 2 subunit alpha)
- EIF2S2 (eukaryotic translation initiation factor 2 subunit beta)
- EIF2S3 (eukaryotic translation initiation factor 2 subunit gamma)
- EIF3A (eukaryotic translation initiation factor 3 subunit A)
- EIF3B (eukaryotic translation initiation factor 3 subunit B)
- EIF3C (eukaryotic translation initiation factor 3 subunit C)
- EIF3D (eukaryotic translation initiation factor 3 subunit D)
- EIF3E (eukaryotic translation initiation factor 3 subunit E)
- EIF3F (eukaryotic translation initiation factor 3 subunit F)
- EIF3G (eukaryotic translation initiation factor 3 subunit G)
- EIF3H (eukaryotic translation initiation factor 3 subunit H)
- EIF3I (eukaryotic translation initiation factor 3 subunit I)
- EIF3J (eukaryotic translation initiation factor 3 subunit J)
- EIF4A1 (eukaryotic translation initiation factor 4A1)
- EIF4A2 (eukaryotic translation initiation factor 4A2)
- EIF4B (eukaryotic translation initiation factor 4B)
- EIF4E (eukaryotic translation initiation factor 4E)
- EIF4EBP1 (eukaryotic translation initiation factor 4E binding protein 1)
- EIF4EBP2 (eukaryotic translation initiation factor 4E binding protein 2)
- EIF4EBP3 (eukaryotic translation initiation factor 4E binding protein 3)
- EIF4G1 (eukaryotic translation initiation factor 4 gamma 1)
- EIF4G3 (eukaryotic translation initiation factor 4 gamma 3)
- EIF4H (eukaryotic translation initiation factor 4H)
- EIF5 (eukaryotic translation initiation factor 5)
- EIF5A (eukaryotic translation initiation factor 5A)
- EIF5B (eukaryotic translation initiation factor 5B)
- EIF6 (eukaryotic translation initiation factor 6)
- ETF1 (eukaryotic translation termination factor 1)
- GSPT2 (G1 to S phase transition 2)
- PABPC1 (poly(A) binding protein cytoplasmic 1)
- PAIP1 (poly(A) binding protein interacting protein 1)

Gene list: Translation factors
Link: https://www.wikipathways.org/pathways/WP107.html
